NAFTIFINE HYDROCHLORIDE
Homo sapiens, DSigDB

Evidence: approved drug, ChEMBL activity

Targets (1):
- ATM (ATM serine/threonine kinase): Potency 39810.7 nM
